GDAP1
Homo sapiens, miEAA, miRTarBase mature

microRNAs (6):
hsa-miR-26b-5p hsa-miR-375-3p hsa-miR-203a-3p hsa-miR-200a-3p hsa-miR-26a-5p hsa-miR-17-5p
